# PMC6503873-aging-11-101904-s002.xlsx-CON Vs ECC Y-Common Down-regulated

Organism: Homo sapiens
Source: Enrichr library Rummagene signatures
Set type: gene sets mined from supplementary tables of open-access papers
Resource: https://rummagene.com/

Labelled down (48):
ACVR2B, ANGPT1, AQP4, CDCA7L, CIART, CPEB3, CTAGE1, CTAGE15, CTAGE4, CTAGE6, CTAGE8, CTAGE9, CXXC5, DBP, DDIT4, DUSP7, FAM131B, GAB1, GADD45G, GLRB, HLF, HOXA11, KBTBD13, KBTBD2, LBX1,
LGALSL, MACO1, MIA2, MID1IP1, MOB3B, NDRG3, NFKBIA, NR1D2, NR3C2, P2RY1, PER1, PER3, PITX3, PLCL2, RGMB, RHOBTB1, SGPL1, SLC12A2, TEF, TENT5C, TOB2, UBALD2, VSIG10

Study: PMC6503873
